# GP2-preferred medullary thymic epithelial cell, Epithelium

Organism: Homo sapiens
Source: CellMarker 2.0
Tissue: Epithelium
Condition: normal

Marker genes (8):
- CCL20 (C-C motif chemokine ligand 20): experiment (PMID 31657037)
- Ccl6: experiment (PMID 31657037)
- Ccl9: experiment (PMID 31657037)
- CCR5 (C-C motif chemokine receptor 5): experiment (PMID 31657037)
- CD177 (CD177 molecule): experiment (PMID 31657037)
- Ceacam10: experiment (PMID 31657037)
- CKM (creatine kinase, M-type): experiment (PMID 31657037)
- Sca‐1: experiment (PMID 31657037)

Papers: Biologically indeterminate yet ordered promiscuous gene expression in single medullary thymic epithelial cells. The EMBO journal 2019 (PMID 31657037)
